Dref (DNA replication-related element factor) (part 3 of 3)
Drosophila melanogaster, TFLink, small- and large-scale evidence

Targets, continued:
lola, lolal, Lon, lost, lovit, LPCAT, Lpin, LpR1, LpR2, Lpt, lqf, lqfR, Lrch, LRP1, Lrp4, LRR, Lrr47, Lrrk, LS2, Lsd-1, LSm1, Lsm10, Lsm10-RA, Lsm11, Lsm12a,
LSm3, LSm7, Lst, Lst8, Ltn1, LTV1, lute, lva, lwr, LysB, LysRS, LysS, Lztr1, m-cup, M6, M7BP, Mad, Mad1, mad2, Madm, maf-S, Maf1, Magi, mago, MagR,
magu, mah, mahe, mahj, Mal-A3, Mal-A4, mam, MAN1, Manf, Map205, Map60, MAPk-Ak2, Marc, Marf, Marf1, mars, mask, mat, Mat1, mats, Mau2, Max, mbc, mbc-RA, MBD-like,
MBD-R2, mbm, Mbs, Mbs-RA, mbt, Mccc1, Mccc2, Mcm10, Mcm2, Mcm6, Mcm7, MCPH1, Mcr, MCTS1, MCU, Mdh1, Mdh2, mdlc, Mdr49, mdu, mdy, Med, MED10, MED14, MED17,
MED19, MED22, MED25, MED26, MED27, MED28, MED30, MED6, MED7, MED8, MED9, Mef2, mEFG1, mEFTs, mEFTu1, mEFTu2, Megf8, mei-218, mei-38, mei-41, mei-9, mei-P22, mei-P26, mei-S332, mei-W68,
Meics, meigo, Mekk1, Meltrin, Membrin, Men, Men-b, meng, MEP-1, Mes2, Mesh1, MESK2, MESR4, MESR4-RB, MESR6, Mettl14, Mettl4, mew, Mfap1, mfas, mfas-RG, mfas-RJ, mfas-RK, mfas-RO, Mfe2,
mfr, mfrn, MFS10, MFS14, MFS15, MFS16, MFS18, MFS3, MFS9, Mgat2, Mgat4a, mge, mgl, Mgstl, Mgstl-RA, mh, Mhcl, mi, Mi-2, mia, mia-RA, mia-RB, mib1, mib2, Mic26-27,
Mical, mIF2, mIF3, milt, mim, mindy3, Mink, mino, mio, Mio-RE, Miox, mip120, mip40, miple2, Mitofilin, mkg-p, Mkk4, Mkp, MKP-4, Mks1, Mlc-c, mld, mld-RA, mldr, mle,
Mlf, Mlh1, Mlp60A, MME1, Mmp1, Mmp1-RC, Mmp1-RD, Mmp2, Mms19, mms4, mmy, mnb, MnM, Mnn1, Mnr, Mo25, Mob2, Mob3, Mob4, Moca-cyp, Mocs1, Mocs2A, Mocs2B, mod(mdg4), modSP,
Moe, mof, moi, mol, Mondo, mor, morgue, Mov10, Mp, MP1, Mpc1, Mpcp2, Mpp6, Mppe, Mps1, mr, mre11, mRF1, MrgBP, Mrgn1, mri, mrj, mrn, mRNA-cap, Mrp4,
mRpL1, mRpL10, mRpL11, mRpL12, mRpL13, mRpL16, mRpL17, mRpL18, mRpL19, mRpL2, mRpL2-RA, mRpL20, mRpL22, mRpL28, mRpL3, mRpL30, mRpL32, mRpL33, mRpL34, mRpL36, mRpL38, mRpL39, mRpL4, mRpL40, mRpL41,
mRpL42, mRpL45, mRpL46, mRpL47, mRpL48, mRpL49, mRpL52, mRpL53, mRpL55, mRpL9, mRpS11, mRpS14, mRpS16, mRpS17, mRpS18A, mRpS18C, mRpS23, mRpS25, mRpS26, mRpS28, mRpS29, mRpS30, mRpS35, mRpS5, mRpS6,
mRpS9, mrt, Mrtf, Mrtf-RC, ms(3)K81, MSBP, msd5, msi, msi-RB, msk, msl-1, msl-2, msl-3, msn, mspo, msps, MsR2, mst, Mst36Fa, Mst36Fa-RA, Mst84Db, Mst85C, Mst89B, Mst98Ca, Mst98Cb,
Mt2, MTA1-like, Mtap, Mtch, mtd, mtDNA-helicase, mTerf3, mTerf5, MTF-1, mtgo, mth, mthl1, mthl10, mthl14, mthl2, mthl5, mthl9, Mtk, Mtl, mtm, Mtmr6, MtnA, MtnB, Mtp, Mtpalpha,
MTPAP, Mtpbeta, Mtr3, Mtr4, mtrm, mts, mtsh, mtSSB, mTTF, mtTFB1, mu2, mub, muc, mud, Mur11Da, Mur18B, Mur2B, mura, mura-RC, mus101, mus101-RA, mus201, mus301, mus302, mus304,
muskelin, Muted, Mvb12, Mvd, Mvl, mxc, mxc-RA, Myb, Mybbp1A, myd, Myd88, myo, Myo10A, Myo31DF, Myo61F, Myo95E, MYPT-75D, mys, N, n-syb-RD, Naa15-16, Naa20A, Naa30A, Naa40, Naa60,
Naa80, Naam, nab, Nab2, Nacalpha, nAChRbeta3, NaCP60E, nAcRbeta-21C-RB, Nadk1a, Nadk1b, Nadk2, Nadsyn, nahoda, nahoda-RB, Nak, NANS, Nap1, NaPi-III, NAT1, nau, Naus, Naxe, Nazo, Nbr, nbs,
Nca, ncd, Nckx30C, nclb, ncm, Ncoa6, Nct, ND-13B, ND-15, ND-18, ND-19, ND-23, ND-24, ND-39, ND-49, ND-75, ND-ACP, ND-ASHI, ND-B12, ND-B14.5A, ND-B14.5AL, ND-B14.5B, ND-B15, ND-B17, ND-B18,
ND-B22, ND-B8, ND-MLRQ, ND-MWFE, ND-PDSW, ND-SGDH, Ndc1, Ndc80, Ndf, Ndfip, Ndg, NdufA3, NdufV3, neb, Neb-cGP, Nedd4, Nedd8, nej, Nelf-A, NELF-B, Nelf-E, Nemp, nemy, Nep1, Nep4,
Nep5, Nep7, Nepl10, Nepl11, Nepl12, Nepl17, Nepl3, Nepl4, Nepl8, nero, nesd, net, neur, Neurochondrin, Nf-YA, Nf-YB, Nf-YC, Nf1, NFAT, Nha2, Nhe1, Nhe2, Nhe3, NHP2, NijB,
niki, NimC2, Nin, ninaB, ninaG, Nipsnap, nito, NK7.1, NKCC, NLaz, Nle, Nlg2, Nlp, nmd, Nmd3, Nmda1, Nmdar1, Nmdmc, nmdyn-D6, Nmnat, nmo, Nmt, Nnf1a, Nnk, Nnp-1,
noc, nocte, nod, noe-RC, noi, nolo, nom, nompA, Non1, Non2, Non3, nonA-l, Nop17l, nop5, Nop56, Nop60B, nopo, Nopp140, norpA, Nos, Nost, not, Not1, Not1-RE, Not10,
Np, NP15.6, Npc1a, Npc2b, Npc2e, Npc2f, Npc2g, Nph, Npl4, Nprl2, Nprl3, Nrd1, Nrg, Nrk, nrm, nrv1, nrv2, nrv3, Nrx-1, Nrx-IV, Ns1, Ns2, Ns3, Ns4, NSD,
Nse1, Nse4, Nsf2, nsl1, Nsun5, nSyb, Nt5a, Nt5b, Nt5c, ntc, Ntf-2, Ntf-2r, Ntmt, NTPase, NtR, NtR-RA, Nuak, NUCB1, nudC, nudE, nuf, nuf-RB, Nufip, Nufip-RA, Nulp1,
numb, Nup133, Nup153, Nup160, Nup188, Nup205, Nup35, Nup358, Nup37, Nup44A, Nup50, Nup54, Nup58, Nup62, Nup75, Nup93-1, Nup93-2, Nup98-96, Nurf-38, nvy, nwk, nwk-RA, Nxf3, nxf4, Oat,
Oatp30B, Oatp30B-RC, Oatp58Da, Oatp58Dc, Oatp74D, obe, Obp47b, Obp56f, Obp58d, Obp73a, Obp83g, Obp85a, Obp93a, Obp99b, Obp99c, Obsc, oc, ocm, ocn, Ocrl, Octbeta1R, Oda, ODA-Dnal1, Odj, OdsH,
Oga, Ogdh, Ogg1, okr, Oli, omd, Opa1, opa1-like-RA, Optix, Or13a, Or2a, Or59a, Or65a, Or67b, Or71a, Or85d, Or92a, Or9a, Orai, orb, orb-RA, orb-RD, orb2, Orc1, Orc2,
Orc3, Orc4, Orc5, Orc6, Orco, ORF1, org-1, orion, Orp8, OS9, osa, Osbp, Oseg1, osi, Osi10a, Osi11, Osi12, Osi17, Osi19, Osi2, Osi21, Osi5, Ost48, OstDelta, Ostgamma,
osy, Ote, otp, out, ovo, ox, OXA1L, oys, p, p120ctn, p120ctn-RA, p130CAS, p130CAS-RA, p190, p24-1, P32, p38a, p38b, p47, p53, P58IPK, P5CDh1, P5cr, P5cr-2, Pa1,
pAbp, Pabp2, pad, Paf-AHalpha, Paics, pain, Paip2, Pak, Pak3, Pal1, pan, PAN2, PAN3, Panx, papi, PAPLA1, Papss, Papss-RD, Papst2, par-1, par-6, Paris, park, parvin, pasha,
pasha-RA, pasi1, pasi2, Pask, Past1, Past1-RB, Pat1, path, Patj, Patr-1, Patronin, Pax, Pax-RF, pbl, Pbp49, Pbp95, Pc, Pcf11, Pcf11-RA, pch2, PCID2, Pcif1, pcm, Pcmt, PCNA,
PCNA2, pcx, Pcyt1, PDCD-5, Pdcd4, Pde11, Pde6, Pde8, Pde9, pdgy, Pdhb, Pdi, Pdk, Pdp1, pds5, Pdss2, PDZ-GEF, Pef, PEK, Pen, pen-2, peng, Pep, pes, Pex1,
Pex10, Pex11c, Pex12, Pex14, Pex16, Pex19, Pex23, Pex5, Pez, Pez-RA, Pfas, Pfdn1, Pfdn4, Pfdn5, Pfdn6, Pfk, Pfrx, Pfrx-RA, pgant10, Pgant3, Pgant4, Pgant5, Pgant6, Pgant7, Pgant9,
PGAP1, PGAP2, PGAP3, PGAP5, Pgd, Pgi, Pgk, Pglym78, PGRP-LA, PGRP-LE, PGRP-SC2, PGS1, ph-p, Phae1, Phae2, Phb1, Phb2, PheRS-m, Phf5a, Phf7, PhKgamma, PhKgamma-RA, Phlpp, phtm, pho,
phol, phr, phr6-4, Phs, phtf, phyl, PI31, Pi3K21B, Pi3K68D, Pi3K92E, Pi4KIIalpha, Pi4KIIalpha-RB, Pi4KIIIalpha, pic, PICK1, pico, Piezo, Pif1, Pif1A, Pif1B, PIG-B, PIG-G, PIG-H, PIG-L, PIG-N,
PIG-Q, PIG-S, PIG-T, PIG-U, PIG-Wb, pigeon, pigs, pim, Pink1, Pino, pins, pinta, PIP4K, pippin, pira, pirk, Pisd, pit, pita, Pits, pix, pk, PK2-R1, Pka-C1, Pka-C3,
Pka-R1, pkaap, Pkc98E, PKD, Pkg21D, pkm, Pkn, Plap, Pld3, Pldn, Plekhm1, PlexA, plexA-RB, PlexB, Pli, pll, Plp, plu, plx, PMCA, Pms2, pn, Pngl, PNKP, Pnn,
pnt, pnut, PNUTS, Poc1, pod1, poe, Pof, PolA1, DNApol-epsilon, DNApol-epsilon-RA, PolA2, PolD1, PolD2, PolD3, POLDIP2, PolE1, PolE2, PolE4, PolG2, PolI, polo, PolQ, Polr1A, Polr1B, Polr1D, Polr1E, Polr1F,
Polr1H, Polr2A, Polr2B, Polr2C, Polr2D, Polr2F, Polr2H, Polr2I, Polr2L, Polr2M, Polr3A, Polr3B, Polr3D, Polr3I, PolrMT, polybromo, polybromo-RA, PolZ1, PolZ2, Pomp, pon, Pop1, Pop2, Pop4, Pop5,
porin, POSH, Poxm, Poxn, Pp1-87B, Pp1alpha-96A, Pp2A-29B, PP2A-B'-RC, PP2A-B'-RK, Pp2B-14D, Pp2C1, Pp4-19C, Ppa, Ppat-Dpck, Ppcdc, Ppcs, Pph13, ppk19, ppk24, ppk27, ppk28, ppk29, ppl, PPO3, Ppox,
PPP1R15, PPP4R2r, pps, pps-RA, Ppt1, Ppt2, PpV, pr, prage, PRAS40, Prat, Prat2, prc, prd1, pre-lola-G, pre-mod(mdg4)-AA, pre-mod(mdg4)-B, pre-mod(mdg4)-G, pre-mod(mdg4)-H, pre-mod(mdg4)-I, pre-mod(mdg4)-J, pre-mod(mdg4)-K, pre-mod(mdg4)-L, pre-mod(mdg4)-N, pre-mod(mdg4)-O,
pre-mod(mdg4)-P, pre-mod(mdg4)-T, pre-mod(mdg4)-Z, prel, Prestin, Prestin-RA, prg, Prim1, Prim2, primo-1, Prip, PRL-1, Proc-R, prod, prominin-like, ProRS-m, pros, Prosalpha3, Prosalpha4, Prosalpha4T1, Prosalpha5, Prosalpha6, Prosalpha7, Prosap, Prosbeta1,
Prosbeta2, Prosbeta2R1, Prosbeta2R2, Prosbeta3, Prosbeta5, Prosbeta5R2, Prp16, Prp3, Prp38, Prp40, Prp5, Prp8, Prps, Prtl99C, prtp, Prx2, Prx5, ps, ps-RK, Psa, Psa-RA, Psa-RC, Psc, Psf1, Psf2,
Psf3, psidin, psq, Pss, pst, pst-RE, Pstk, Pten, pths, Ptip, PTP-ER, Ptp10D, Ptp4E, Ptp4E-RC, Ptp52F, Ptp61F, Ptp69D, Ptp99A, Ptpmeg, Ptpmeg2, Ptth, Pu, puc, puf, pug,
puml, Pur-alpha, Pura, Pus1, Pus10, put, put-RA, Pvf1, Pvf2, Pvf3, Pvr, Pvr-RA, Pvr-RF, px, px-RC, pxb, Pxd, Pxt, pyd, pyd-RJ, pygo, Pym, pyr, pyx-RA, pzg,
QIL1, qin, qkr54B, qkr58E-1, qkr58E-2, qkr58E-3, qless, qm, qtc, r, r-cup, r-l, Rab1, Rab10, Rab11, Rab11-RB, Rab14, Rab18, Rab19, Rab2, Rab21, Rab21-RC, Rab23, Rab26, Rab27,
Rab3-GAP, Rab30, Rab32, Rab35, Rab40, Rab5, Rab6, Rab7, Rab8, Rab8-RA, Rabex-5, RabGGTa, RabX1, Rack1, Rad23, rad50, Rad51D, Rae1, Raf, RagA-B, RagC-D, Rala, Ran, Ran-like, Ranbp21,
RanBP3, RanBPM, RanGAP, Rap1, Rap2l, raptor, raptor-RA, ras, Ras64B, Ras85D, RasGAP1, raskol, rasp, Rassf, RASSF8, Rat1, raw, rb, Rb97D, Rbbp5, Rbcn-3A, Rbf, Rbf2, Rbfox1, Rbm13,
Rbp1, Rbp1-like, Rbp2-RB, Rbsn-5, Rca1, Rcc1, Rcd-1, Rcd2, Rcd5, Rcd7, rdgA, rdgB, rdgBbeta, rdhB, rdx, Reck, RecQ4, RecQ4-RA, RecQ5, RecQ5-RB, red, ReepB, ref(2)P, REG, Reg-2,
Reg-5, Regnase-1, regucalcin, regucalcin-RD, Rel, Remo, rempA, repo, Reps, rept, REPTOR, retinin, retm, retn, Rev1, Rexo5, RfC3, RfC38, RfC4, RFeSP, Rfx, Rfx-RA, rg, Rga, Rgk1,
Rgk2, Rgl, rgr, rgr-RA, Rh5, Rh7, rha, Rhau, rhea, rhea-RA, rho, rho-4, rho-6, rho-6-RB, rho-7, Rho1, RhoBTB, RhoGAP100F, RhoGAP15B, RhoGAP15B-RB, RhoGAP18B, RhoGAP18B-RD, RhoGAP19D, RhoGAP1A, RhoGAP54D,
RhoGAP68F, RhoGAP71E, RhoGAP92B, RhoGAP93B, RhoGAPp190, RhoGEF3, RhoGEF64C, RhoL, RhoU, Rhp, Ric, RIC-3, ric8a, rictor, Rif1, rig, Rilpl, Rim2, RIOK2, Rip11, Ripalpha, Rlb1, Rlip, Rm62, Rme-8,
Rme-8-RA, RN-tre, RNASEK, RNaseX25, Rnf11, RNF220, rngo, rnh1, Rnmt, rno, Rnp4F, RnpS1, ro, robl22E, robl37BC, robls54B, robo-RB, robo1, Roc1a, Roc2, rod, Roe1, rogdi, roh, Rok,
Rop, roq, row, Rox8, RPA1, Rph, Rpi, RpL10Ab, RpL11, RpL12, RpL13A, RpL14, RpL15, RpL15-RB, RpL17, RpL18A, RpL19, RpL21, RpL22, RpL23, RpL23A, RpL24, RpL24-like, RpL26, RpL27,
RpL27A, RpL28, RpL29, RpL3, RpL30, RpL31, RpL32, RpL34a, RpL34b, RpL35, RpL35-RA, RpL35A, RpL36, RpL36A, RpL37-1, RpL38, RpL40, RpL41, RpL5, RpL6, RpL7, RpL7-like, RpL7A, RpL8, RpLP0,
RpLP0-like, RpLP2, Rpn1, Rpn11, Rpn12, Rpn13, Rpn2, Rpn3, Rpn6, Rpn7, Rpn9, Rpp14a, Rpp14b, Rpp20, Rpp25, Rpp30, RpS10a, RpS10b, RpS11, RpS12, RpS13, RpS14a, RpS14b, RpS15, RpS15Aa,
RpS16, RpS17, RpS18, RpS19a, RpS2, RpS20, RpS21, RpS23, RpS24, RpS25, RpS27, RpS27A, RpS28a, RpS28b, RpS29, RpS3, RpS30, RpS3A, RpS4, RpS5a, RpS6, RpS7, RpS8, RpS9, Rpt1,
Rpt3, Rpt4, Rpt4-RA, Rpt5, Rpt6, Rrp42, Rrp46, Rrp47, Rrp5, Rs1, Rsbp15, Rsph4a, rst, Rtc1, RtcB, rtet, Rtf1, RtGEF, Rtnl1, Rtnl1-RD, Rtnl2, rtv, Rubicon, rumi, rump,
run, RunxB, rut, rux, Rx, RYBP, RyR, S, s-cup, s-cup-RB, S-Lap1, S2P, S6k, S6kII, S6KL, Sac1, Saf-B, Saf6, Saf6-RA, sage, sals, salt, Sam-S, SamDC, Samuel,
san, sano, Sans, santa-maria, santa-maria-RA, Sap-r, Sap130, Sap30, Sap47, Sar1, Sara, Sas-4, Sas-6, Sas10, sav, sax, sax-RA, sax-RB, Saysd1, sba, sbb, Sbds, Sbf, sbm, sbr,
Sc2, Sc2-RA, SC35, SC35-RB, scaf, SCaMC, Scamp, scb, SCCRO3, SCCRO4, sced, scf, Scgalpha, Scgbeta, schlank, schuy, schuy-RA, Scm, scny, SCOT, Scp2, scpr-C, ScpX, scra, scramb1,
scrib, Scsalpha1, ScsbetaA, ScsbetaG, scu, scyl, sd, sda, Sdb, Sdc, Sdhaf3, SdhB, SdhBL, SdhC, SdhCL, SdhD, sdt, sdt-RB, sea, Sec10, Sec13, Sec15, Sec16, Sec22, Sec23,
sec24-RA, Sec24AB, Sec24CD, Sec3, Sec31, Sec61alpha, Sec61beta, Sec61gamma, Sec63, Sec8, Secp43, SecS, sei, Seipin, sel, SelG, SelR, SelT, Sema1b, senju, sens-2, Sep4-RG, Sep5-RB, Septin1, Septin4,
Septin5, Ser12, Ser8, SERCA, Serinc, sesB, Sesn, Set, Set1, Set2, Setx, SF2, Sf3a1, Sf3b1, Sf3b2, Sf3b3, Sf3b6, sfl, Sfmbt, Sfp24F, Sfp26Ad, Sfp38D, Sfxn2, Sgf29, sgg,
sgll, Sgs1, Sgs3, Sgt, Sgt1, Sh, SH3PX1, Shab, shakB, shams, Shawn, Shc, shd, shep, shg, shi, Shmt, shn, shn-RC, shop, shot, shps, shrb, Shrm, shtd,
shu, shv, sick, side-II, side-V, side-VII, SIDL, sif, Sik2, Sik3, sim, sima, simj, Sin1, Sin3A, sina, sinah, sinu, sip1, sip3, Sirt1, Sirt2, Sirt4, Sirt7, Sirup,
siz, skd, Ski6, SKIP, Skp2, SkpA, SkpB, skpB-RA, SkpD, skpD-RA, sktl, sky, sl, slbo, Slbp, Sld5, sle, slgA, sli, slim, Slip1, SLIRP1, SLIRP2, sll, Slmap,
slmb, slmo, Sln, slo, SLO2, slou, slpr, Slu7, sm, SmB, SMC1, SMC2, SMC3, SMC5, SMC6, SmD1, SmD2, SmD3, SmE, smg, Smg5, Smg6, smid, Smn, smo,
smog, Smox, Smr, Sms, SMSr, Smug, Smurf, Smyd4-1, Smyd4-2, Smyd4-4, Smyd5, SmydA-2, SmydA-4, SmydA-8, snama, Snap24, Snapin, snf, SNF4Agamma, sni, snk, Snm1, Snmp1, sno, Snoo,
Snoo-RD, Snp, snRNP-U1-70K, snRNP-U1-C, SNRPG, Snup, Snx16, Snx27, Snx3, Snx6, snz, Sobp, Socs16D, Socs16D-RA, Socs36E, Socs44A, Sod2, sofe, sog, sol, Sol1, solo, Son, sordd1, sosie,
Sou, sov, sowah, Sox102F, Sox14, Sox15, SoxN, SoYb, SP1029, SP1173, SP2353, sp3, spag, Spase22-23, Spase25, spaw, Spc105R, Spc105R-RA, Spc25, spd-2, spdi, SpdS, SPE, Spec2, spen,
spg, Spg7, SPH73, sphinx1, spi, spidey, spin, Spindly, spir, spirit, Sply, Spn, spn-A, spn-B, spn-E, Spn-RA, Spn27A, Spn28Db, Spn42Da, Spn42Db, Spn42Dc, Spn42Dd, Spn43Aa, Spn43Ab, Spn55B,
Spn77Bb, Spn85F, Spn88Eb, spoon, Spp, SppL, Spps, Spred, spri, sprt, Sps1, Sps2, Spt, Spt-I, Spt20, spt4, Spt6, Spt7, Spx, spz5, spz6, sqd, sqh, Sqor, squ,
sr, Sr-CII, Sr-CII-RA, sra, Sras, Src42A, Src64B, SREBP, Srg3, srl, Srlp, sro, sro-RA, srp, Srp14, Srp14-RB, Srp19, Srp54k, Srp68, SRPK, SRPK-RA, SRPK-RB, SRPK-RC, SrpRbeta, Srrm1,
srw, Sry-alpha, Sry-beta, Sry-delta, Ssadh, Ssb-c31a, Ssdp, Ssdp-RB, Sse, ssh, Ssk, Ssl1, Ssl2, ssp, ssp2, ssp3, ssp5, ssp7, SsRbeta, sstn, Ssu72, ssx, sta, stac, Stacl,
stai, stai-RB, stan, Start1, Stat92E, stau, stc, stck, step, sti, stil, Stim, Sting, Stip1, stj, stj-RB, stl, stmA, strat, Strip, Strn-Mlck, Strn-Mlck-RB, Stt3A, Stt3B, STUB1,
stv, stwl, stx, sty, Su(dx), su(f), Su(fu), Su(H), su(sable), Su(Tpl), Su(var)2-10, Su(var)2-10-RG, Su(var)2-10-RI, Su(var)2-HP2, Su(var)205, Su(var)3-3, Su(var)3-9, su(w[a]), Su(z)12, Su(z)2, subdued, Sucb-RA, sud1, sug, Sulf1,
Sumo, superdeath, Sur-8, Surf4, Surf6, Svil, svp, svr, sw, swif, SWIP, Swip-1, swm, sws, Swt1, Sxl, Syb, Sym, Syn2, Syn2-RE, syndapin, Syngr, Synj, Syp, Sys1,
Syt14, Syt4, Sytbeta, Syx13, Syx16, Syx17, Syx18, Syx1A, Syx5, Syx6, Syx7, t-Grip84, t-Grip91, T48, Tab2, tacc, tacc-RA, tacc-RE, Taf1, Taf10, Taf10b, Taf13, TAF1B, TAF1C-like, Taf3,
Taf4, Taf6, Taf7, Taf8, Taf9, tai, tai-RA, Tailor, Tak1, Taldo, Tango10, Tango11, Tango14, Tango2, Tango5, Tango6, tank, tant, tap, Tap42, tapas, Tapdelta, tara, Targ3, Task6,
Task7, tau, tay, Taz, Tb, Tbc1d15-17, Tbc1d22, TBC1D23, TBC1D5, TBC1d7, Tbc1d8-9, Tbp, TBPH, Tcs5, Tctp, Tdg, Tdrd3, tea, tef, tefu, Teh1, tei, tej, Tektin-A, Ten-a,
Ten-m, Tep1, Tep3, Tep4, TepIV-RA, teq, Tequila-RC, TER94, Tes, Tet, tex, tey, TFAM, TfAP-2, Tfb1, Tfb4, Tfb5, TfIIA-L, TfIIA-S, TfIIB, TfIIEalpha, TfIIEbeta, TfIIFalpha, TfIIS, Tg,
Tgi, tgo, Tgs1, Tgt, TH1, THADA, Thd1-RA, THG, tHMG1, tHMG2, thoc5, Thor, thr, ths, ths-RA, Tie, Tig, Tim10, Tim17a1, Tim17b, Tim17b1, Tim22, Tim8, Tim9a, Tim9b,
timeout, Tina-1, tinc, Tip60, Tis11, Tk, tko, tkv, tkv-RA, tkv-RC, Tl, tld, Tlk, tlk-RC, Tm1, TM4SF, TM9SF2, TM9SF3, TM9SF4, Tmc, Tmem18, Tmem214, TMEM216, Tmem63, Tmep,
Tmf, Tmlh, tmod, tmod-RA, tmod-RC, TMS1-RA, Tmtc3, tna, tna-RB, Tnks, Tnpo, Tnpo-SR, toc, toc-RF, tok, Toll-7, Tom20, Tom40, Tom7, Tom70, tomboy40, Tomosyn, Top1, Top2, Top3alpha,
Top3beta, mTor, TORIP, Torsin, tou, tow, TP53INP, Tpc1, Tpi, Tpl94D, TpnC73F, TppII, Tpr2, Tpst, Tpt, tra2, Traf6, tral, TRAM, Trap1, Trax, Trax-RB, trbd, trbl, trc,
Trc8, Tre1, Treh, Trf, Trf2, Trf4, Trf4-1, Trf4-2, trh, trio, trio-RA, trio-RE, Trissin, Trl, trmt10a, trmt44, Trmt61, trol, Trp1, Trp1-RB, Trpgamma, Trpm, TrpRS, trr, Trs20,
Trs33, trsn, trus, trv, trx, Trxr1, TrxT, Try29F, Ts, Tsen34, Tsen54, Tsf1, Tsf2, tsg, tsh, Tsp, Tsp26A, Tsp2A, Tsp33B, Tsp39D, Tsp3A, Tsp42Ed, Tsp42Ee, Tsp42Ef, Tsp42Eq,
Tsp42Er, Tsp42Er-RA, Tsp47F, Tsp66E, Tsp86D, Tsp96F, Tsp97E, Tspo, tsr, Tsr1, Ttc1, Ttc19, Ttd14, tth, Tti1, ttk, TTLL12, TTLL15, TTLL4A, TTLL4B, TTLL5, TTLL6B, ttm2, ttv, tty,
tub, tud, Tudor-SN, tum, tun, Tusp, Tusp-RC, TwdlH, TwdlL, TwdlM, TwdlV, TwdlY, tweek, twf, twin, twit, twr, tws, twz, Txl, tyf, tyn, TyrRS-m, tzn, U2A,
U2af38, U2af50, U3-55K, U4-U6-60K, Uba1, Uba2, Uba3, Uba5, Ubc10, Ubc2, Ubc4, Ubc6, Ubc7, UbcE2H, UbcE2M, Ube3a, Ube4B, Ubi-p5E, Ubi-p63E, ubl, UBL3, Ublcp1, Ubqn, Ubr1, Ubr3,
Uch-L5, Uck, Ucp4A, udd, udt, Uev1A, Ufc1, Ufd1, Ufd4, Ufl1, Ufsp1, Ugalt, Ugt302C1, Ugt302E1, Ugt302K1, Ugt303A1, Ugt303B2, Ugt304A1, Ugt316A1, Ugt317A1, Ugt35B1, Ugt35D1, Ugt35E1, Ugt36A1, Ugt36E1,
Ugt49B2, Ugt86Dh-RA, uif, Ulp1, unc, unc-104, Unc-115a, unc-119, unc-13, unc-13-4A, unc-13-RB, unc-13-RC, unc-5, Unc-76, uncNacbeta, unk, uno, Unr, upd2, Upf1, Upf2, upSET, UQCR-11, UQCR-14, UQCR-6.4L,
UQCR-C2, UQCR-Q, uri, Urod, Uros1, Use1, Usf, Usf-RB, ush, Usp1, Usp10, Usp12-46, Usp14, Usp15-31, Usp16-45, Usp2, Usp32, Usp39, Usp47, Usp7, Utx, Uxt, uzip, Vajk1, ValRS-m,
Vamp7, Vang, vap, Vap33, vari, vari-RB, vas, Vav, Vdup1, veil, velo, Veneno, VepD, ver, vers, VGAT, Vha100-2, Vha13, Vha14-1, Vha16-1, Vha16-5, Vha26, Vha36-1, Vha44, Vha55,
Vha68-1, Vha68-2, Vha68-3, VhaAC39-2, VhaAC45, VhaM9.7-a, VhaM9.7-b, VhaPPA1-1, VhaSFD, Vhl, viaf, vib, vig, vig2, vih, vimar, Vinc, vir, vis, vkg, vkg-RA, Vkor, Vlet, vls, Vm26Ab,
Vm32E, Vm34Ca, Vmat, Vml, Vps15, Vps16A, Vps16B, Vps26, Vps28, Vps29, Vps33B, Vps35, Vps36, Vps39, Vps4, Vps45, Vps50, Vps52, Vps8, vri, Vrp1, Vrp1-RE, vsg, Vsp37A, vtd,
vtd-RA, Vti1a, Vti1b, w, wac, wake, wap, wapl, wash, WASp, waw, Wbp2, wcd, wcy, wda, wdb, wdn, Wdr24, Wdr33, Wdr37, Wdr62, Wdr82, Wdr92, wech, Wee1,
wek, wfs1, wg, wge, wgn, whd, wit, wkd, wmd, wnd, Wnk, Wnt2, Wnt5, Wnt6, wntD, woc, woc-RB, wol, wrd, wrm2, Wsck, wts, wuc, wuho, wun,
WUN-like, wun2, wus, X11L, Xbp1, Xe7, xit, xmas, XNP, Xpc, Xpd, Xpd-RA, Xrcc2, Xrp1, yata, yellow-d2, yellow-f2, yem, Yif1, Yip1d1, yip2, yip7, yki, Ykt6, YL-1,
YME1L, Yp3, Ype, yps, yrt, Ythdc1, Ythdf, ytr, yuri, z, Zaf1, ZAP3, Zasp66, Zcchc7, Zdhhc8, zen, zfh2, zip, Zip102B, Zip42C.1, Zip48C, Zip88E, Zip89B, Zip99C, ZIPIC,
Ziz, Zmynd8, Zn72D, ZnT49B, ZnT63C, ZnT77C, zpg, Zpr1, Zw, Zw10, Zwilch, Zyx
